# prolyl-tRNA aminoacylation

Organism: Xenopus laevis
Source: Gene Ontology annotations
Aspect: biological process
Evidence codes: IEA electronic annotation

The process of coupling proline to prolyl-tRNA, catalyzed by prolyl-tRNA synthetase. The prolyl-tRNA synthetase is a class-II synthetase. The activated amino acid is transferred to the 3'-OH group of a methionine-accetping tRNA.

Genes annotated directly (3):
- pars2.L (prolyl-tRNA synthetase 2, mitochondrial L homeolog): acts upstream of or within, IEA
- eprs1.L (glutamyl-prolyl-tRNA synthetase 1 L homeolog): acts upstream of or within, IEA
- eprs1.S (glutamyl-prolyl-tRNA synthetase 1 S homeolog): acts upstream of or within, IEA

Identifier: GO:0006433
Parent terms: is a tRNA aminoacylation for protein translation
